Organism: Homo sapiens
Source: Enrichr library Jensen COMPARTMENTS
Set type: proteins located in a subcellular compartment
Resource: http://compartments.jensenlab.org/

Genes (22):
- ADAR (adenosine deaminase RNA specific)
- ANG (angiogenin)
- ATRX (ATRX chromatin remodeler)
- CGAS (cyclic GMP-AMP synthase)
- DEGS1 (delta 4-desaturase, sphingolipid 1)
- ERCC2 (ERCC excision repair 2, TFIIH core complex helicase subunit)
- EXO1 (exonuclease 1)
- FEN1 (flap structure-specific endonuclease 1)
- IFIH1 (interferon induced with helicase C domain 1)
- MGA (MAX dimerization protein MGA)
- MSH2 (mutS homolog 2)
- MSH3 (mutS homolog 3)
- MSH6 (mutS homolog 6)
- MUS81 (MUS81 structure-specific endonuclease subunit)
- RAD51 (RAD51 recombinase)
- RAD52 (RAD52 DNA repair protein)
- RNASEH2B (ribonuclease H2 subunit B)
- RNASEH2C (ribonuclease H2 subunit C)
- SAMHD1 (SAM and HD domain containing deoxynucleoside triphosphate triphosphohydrolase 1)
- TOP1 (DNA topoisomerase I)
- TREX1 (three prime repair exonuclease 1)
- WEE1 (WEE1 G2 checkpoint kinase)

Gene set: Ribonuclease H2 complex
